Chromosome 2Q37 Deletion Syndrome
Homo sapiens, Harmonizome dataset DisGeNET Gene-Disease Associations

Link: https://www.disgenet.org/browser/0/1/0/C2931817
Set type: disease
Association: gene-disease associations curated from genetic association studies
Measurement: genetic association by data aggregation from genome-wide association and other genetic association studies

Genes (8):
- FARP2 (FERM, ARH/RhoGEF and pleckstrin domain protein 2)
- GPR35 (G protein-coupled receptor 35)
- HDAC4 (histone deacetylase 4)
- HDLBP (high density lipoprotein binding protein)
- PASK (PAS domain containing serine/threonine kinase)
- PRKAR1A (protein kinase cAMP-dependent type I regulatory subunit alpha)
- PTH (parathyroid hormone)
- SHOX (SHOX homeobox)
